# PMC4060771-170289.f1.pdf-256-ZNF587 ZNF587

Organism: Homo sapiens
Source: Enrichr library Rummagene transcription factors
Set type: gene sets mined from supplementary tables of open-access papers
Resource: https://rummagene.com/

Genes (27):
- INO80B (INO80 complex subunit B)
- POLR1H (RNA polymerase I subunit H)
- ZNF593 (zinc finger protein 593)
- ZNF606 (zinc finger protein 606)
- ZNF608 (zinc finger protein 608)
- ZNF618 (zinc finger protein 618)
- ZNF638 (zinc finger protein 638)
- ZNF639 (zinc finger protein 639)
- ZNF641 (zinc finger protein 641)
- ZNF655 (zinc finger protein 655)
- ZNF7 (zinc finger protein 7)
- ZNF703 (zinc finger protein 703)
- ZNF704 (zinc finger protein 704)
- ZNF707 (zinc finger protein 707)
- ZNF710 (zinc finger protein 710)
- ZNF711 (ZFX family zinc finger ZNF711)
- ZNF750 (zinc finger protein 750)
- ZNF771 (zinc finger protein 771)
- ZNF777 (zinc finger protein 777)
- ZNF791 (zinc finger protein 791)
- ZNF800 (zinc finger protein 800)
- ZNF830 (zinc finger protein 830)
- ZP3 (zona pellucida glycoprotein 3)
- ZSCAN20 (zinc finger and SCAN domain containing 20)
- ZSCAN29 (zinc finger and SCAN domain containing 29)
- ZSWIM6 (zinc finger SWIM-type containing 6)
- ZWILCH (zwilch kinetochore protein)

Study: PMC4060771
